Decorticate rigidity
Homo sapiens, Human Phenotype Ontology gene annotations

A type of rigidity in which the arms are in flexion and adduction and the legs are extended. This signifies a lesion in the cerebral white matter, internal capsules, or thalamus.

Identifier: HP:0011444
Parent terms: is a Rigidity

Genes with this phenotype in their diseases (2):
- GALC (galactosylceramidase): Infantile Krabbe disease (ORPHA:206436, occasional)
- PSAP (prosaposin): Infantile Krabbe disease (ORPHA:206436, occasional)
